Disease: combined oxidative phosphorylation deficiency 11
Species: Xenopus laevis
Database: Alliance of Genome Resources disease annotations
Description: A combined oxidative phosphorylation deficiency characterized by neonatal hypotonia, lactic acidosis, death in infancy and in some cases respiratory insufficiency, foot deformities, or seizures that has material basis in homozygous or compound heterozygous mutation in the RMND1 gene on chromosome 6q25.1.
Identifier: DOID:0111481
Synonyms: combined oxidative phosphorylation defect type 11; COXPD11; infantile encephaloneuromyopathy, due to mitochondrial translation defect
Parent terms: is a autosomal recessive disease; is a combined oxidative phosphorylation deficiency
Evidence codes: IEA electronic annotation

Associated genes (1):
- rmnd1.L (required for meiotic nuclear division 1 homolog L homeolog): implicated via orthology, IEA based on RMND1 (Hsa)
